negative regulation of protein localization to nucleus
Rattus norvegicus, Gene Ontology annotations

Any process that stops, prevents or reduces the frequency, rate or extent of protein localization to nucleus.

Identifier: GO:1900181
Synonyms: down regulation of protein localisation to nucleus; down regulation of protein localization in cell nucleus; down regulation of protein localization in nucleus; down regulation of protein localization to nucleus; down-regulation of protein localisation to nucleus; down-regulation of protein localization in cell nucleus
Parent terms: is a regulation of protein localization to nucleus; is a negative regulation of protein localization
Regulates: negatively regulates protein localization to nucleus
Child terms with annotated genes: negative regulation of protein import into nucleus (24); negative regulation of protein localization to nucleolus (3)
Aspect: biological process
Evidence codes: IBA biological aspect of ancestor; IDA direct assay; IEA electronic annotation; IMP mutant phenotype; ISO sequence orthology; ISS sequence or structural similarity

Genes annotated directly (9):
- Cldn18 (claudin 18): acts upstream of or within, ISO | involved in, ISO
- Dclk2 (doublecortin-like kinase 2): acts upstream of or within, ISO | involved in, IEA
- Gsk3b (glycogen synthase kinase 3 beta): involved in, IMP (has input Gata6; part of cardiac muscle hypertrophy) PMID:23624080
- Ilrun (inflammation and lipid regulator with UBA-like and NBR1-like domains): involved in, IBA; IEA; ISO
- Mark3 (microtubule affinity regulating kinase 3): involved in, ISS; ISO
- Mir145 (microRNA 145): involved in, IDA (part of negative regulation of cardiac muscle hypertrophy; has input Gata6) PMID:23624080
- Mtor (mechanistic target of rapamycin kinase): involved in, ISS; ISO
- Sirt1 (sirtuin 1): involved in, IMP PMID:22044919
- Tmem98 (transmembrane protein 98): involved in, ISS; IEA; ISO

Genes annotated directly: involved in, IEA; ISO (6):
- Ctnna1 (catenin alpha 1)
- Lats1 (large tumor suppressor kinase 1)
- Lats2 (large tumor suppressor kinase 2)
- Mfhas1 (multifunctional ROCO family signaling regulator 1)
- Sin3a (SIN3 transcription regulator family member A)
- Trim40 (tripartite motif-containing 40)

Genes annotated directly: acts upstream of or within, ISO (6):
- Dclk1 (doublecortin-like kinase 1)
- Dclk3 (doublecortin-like kinase 3)
- Fbxo4 (F-box protein 4)
- Lzts2 (leucine zipper tumor suppressor 2)
- Maged1 (MAGE family member D1)
- Trim29 (tripartite motif-containing 29)

Genes annotated directly: involved in, ISO (4):
Otud7b, Ywhaz, App, Lilrb4

Further genes annotated to more specific terms (27):
Sumo1, Hnf4a, Apod, Angpt1, Tgs1, Ywhab, Mdfic, Ufm1, Ywhae, Cops9, Cd36, Pkia, Ei24, Cdkn2a, Pkig, Chp1, Nfkbia, Nf1, Polr1a, Sirt6, LOC134486712, Cabp1, Cd36l1, Akap1, Rab23,
Fermt1, Ppp2ca
